Disease: Familial cerebral cavernous malformation
Species: Homo sapiens
Database: Orphanet rare diseases and associated genes
Description: A rare, capillary-venous malformations characterized by closely clustered irregular dilated capillaries that can be asymptomatic or that can cause variable neurological manifestations such as seizures, non-specific headaches, progressive or transient focal neurologic deficits, and/or cerebral hemorrhages.
Identifier: ORPHA:221061
Parent terms: is a Central nervous system venous vascular malformation; is a Genetic neurovascular malformation; is a Rare genetic venous malformation; is a Neurovascular malformation; is a Slow-flow malformation, venous type

Associated genes (4):
- PDCD10 (programmed cell death 10): disease-causing germline mutation(s), PMID:20301470
- KRIT1 (KRIT1 ankyrin repeat containing): disease-causing germline mutation(s) (loss of function), PMID:20301470
- PIK3CA (phosphatidylinositol-4,5-bisphosphate 3-kinase catalytic subunit alpha): disease-causing somatic mutation(s), PMID:34496175
- CCM2 (CCM2 scaffold protein): disease-causing germline mutation(s) (loss of function), PMID:20301470
